Disease: Hypoplastic pancreas-intestinal atresia-hypoplastic gallbladder syndrome
Species: Homo sapiens
Database: Orphanet rare diseases and associated genes
Description: A rare, potentially fatal, genetic, visceral malformation syndrome characterized by neonatal diabetes, hypoplastic or annular pancreas, duodenal and jejunal atresia, as well as gallbladder aplasia or hypoplasia. Patients typically present intrauterine growth restriction, failure to thrive, malnutrition, intestinal malrotation, malabsorption, conjugated hyperbilirubinemia, acholia and infections. Cardiac anomalies may also be associated.
Identifier: ORPHA:293864
Parent terms: is a Syndromic intestinal malformation; is a Syndromic visceral malformation of the liver, biliary tract, pancreas or spleen; is a Syndromic biliary atresia

Associated genes (1):
- RFX6 (regulatory factor X6): disease-causing germline mutation(s), PMID:21965172
